Organism: Rattus norvegicus
Source: Reactome, Enrichment Map gene sets
Note: members projected from human orthologs

Genes (58):
- Adrm1 (ADRM1 26S proteasome ubiquitin receptor)
- Ajuba (ajuba LIM protein)
- Arnt (aryl hydrocarbon receptor nuclear translocator)
- Cited2 (Cbp/p300 interacting transactivator with ED-rich tail 2)
- Crebbp (CREB binding lysine acetyltransferase)
- Cul2 (cullin 2)
- Egln1 (egl-9 family hypoxia-inducible factor 1)
- Egln2 (egl-9 family hypoxia-inducible factor 2)
- Egln3 (egl-9 family hypoxia-inducible factor 3)
- Elob (elongin B)
- Eloc (elongin C)
- Ep300 (EP300 lysine acetyltransferase)
- Epas1 (endothelial PAS domain protein 1)
- Hif1a (hypoxia inducible factor 1 subunit alpha)
- Hif1an (hypoxia inducible factor 1 subunit alpha inhibitor)
- Hif3a (hypoxia inducible factor 3 subunit alpha)
- Limd1 (LIM domain containing 1)
- Psma1 (proteasome 20S subunit alpha 1)
- Psma2 (proteasome 20S subunit alpha 2)
- Psma3 (proteasome 20S subunit alpha 3)
- Psma4 (proteasome 20S subunit alpha 4)
- Psma5 (proteasome 20S subunit alpha 5)
- Psma6 (proteasome 20S subunit alpha 6)
- Psma7 (proteasome 20S subunit alpha 7)
- Psmb1 (proteasome 20S subunit beta 1)
- Psmb2 (proteasome 20S subunit beta 2)
- Psmb3 (proteasome 20S subunit beta 3)
- Psmb4 (proteasome 20S subunit beta 4)
- Psmb5 (proteasome 20S subunit beta 5)
- Psmb6 (proteasome 20S subunit beta 6)
- Psmb6l1 (proteasome 20S subunit beta 6 like 1)
- Psmb7 (proteasome 20S subunit beta 7)
- Psmc1 (proteasome 26S subunit, ATPase 1)
- Psmc2 (proteasome 26S subunit, ATPase 2)
- Psmc3 (proteasome 26S subunit, ATPase 3)
- Psmc4 (proteasome 26S subunit, ATPase 4)
- Psmc5 (proteasome 26S subunit, ATPase 5)
- Psmc6 (proteasome 26S subunit, ATPase 6)
- Psmd1 (proteasome 26S subunit, non-ATPase 1)
- Psmd11 (proteasome 26S subunit, non-ATPase 11)
- Psmd12 (proteasome 26S subunit, non-ATPase 12)
- Psmd13 (proteasome 26S subunit, non-ATPase 13)
- Psmd14 (proteasome 26S subunit, non-ATPase 14)
- Psmd2 (proteasome 26S subunit ubiquitin receptor, non-ATPase 2)
- Psmd3 (proteasome 26S subunit, non-ATPase 3)
- Psmd6 (proteasome 26S subunit, non-ATPase 6)
- Psmd7 (proteasome 26S subunit, non-ATPase 7)
- Psmd8 (proteasome 26S subunit, non-ATPase 8)
- Rbx1 (ring-box 1)
- Rps27a (ribosomal protein S27a)
- Ubb (ubiquitin B)
- Ubbl1 (ubiquitin B like 1)
- Ubc (ubiquitin C)
- Ube2d1 (ubiquitin-conjugating enzyme E2D 1)
- Ube2d2 (ubiquitin-conjugating enzyme E2D 2)
- Ube2d3 (ubiquitin-conjugating enzyme E2D 3)
- Vhl (von Hippel-Lindau tumor suppressor)
- Wtip (WT1 interacting protein)

Pathway: Cellular response to hypoxia
Identifier: 10185879
